glucose 6-phosphate metabolic process
Escherichia coli K-12, Gene Ontology annotations

The chemical reactions and pathways involving glucose 6-phosphate, a monophosphorylated derivative of glucose with the phosphate group attached to C-6.

Identifier: GO:0051156
Synonyms: glucose 6-phosphate metabolism
Parent terms: is a organophosphate metabolic process; is a carbohydrate derivative metabolic process
Child terms with annotated genes: pentose-phosphate shunt (12)
Aspect: biological process
Evidence codes: IBA biological aspect of ancestor; IEA electronic annotation

Genes annotated directly (3):
- alsK (D-allose kinase): involved in, IEA
- glk (glucokinase): involved in, IEA
- pgi (glucose-6-phosphate isomerase): involved in, IBA

Further genes annotated to more specific terms (12):
- zwf (NADP(+)-dependent glucose-6-phosphate dehydrogenase)
- sgcE (putative epimerase SgcE)
- pgl (6-phosphogluconolactonase)
- rpiA (ribose-5-phosphate isomerase A)
- talB (transaldolase B)
- rpe (ribulose-phosphate 3-epimerase)
- rpiB (allose-6-phosphate isomerase/ribose-5-phosphate isomerase B)
- alsE (D-allulose-6-phosphate 3-epimerase)
- talA (transaldolase A)
- tktA (transketolase 1)
- gnd (6-phosphogluconate dehydrogenase, decarboxylating)
- tktB (transketolase 2)
